Organism: Homo sapiens
Source: GenCC gene-disease validity submissions

Genes (1):
- RELB (RELB proto-oncogene, NF-kB subunit): definitive (autosomal recessive, ClinGen) PMID:7845467 PMID:26385063; limited (unknown, Labcorp Genetics (formerly Invitae)) PMID:26385063 PMID:33046446; strong (autosomal recessive, PanelApp Australia) PMID:7834753 PMID:26385063; supportive (autosomal recessive, Orphanet) PMID:39231201

Disease: immunodeficiency 53
Identifier: MONDO:0054696
